Organism: Candida albicans SC5314
Source: Candida Genome Database phenotype annotations

Genes whose perturbation gives this phenotype (4):
- PGA63 (Pga63p): repressible, heterozygous diploid, classical genetics PMID:38995235
- PHO23 (Pho23p): null, homozygous diploid, classical genetics PMID:36152022
- PPH21 (phosphoprotein phosphatase 2A catalytic subunit): null, homozygous diploid, classical genetics PMID:41011426
- SSQ1: repressible, heterozygous diploid, classical genetics, repressing conditions (doxycycline), fragmented and swollen mitochondria PMID:28163187

Further genes annotated to more specific terms (1):
PEX1

Phenotype: autophagy: increased
The delivery and degradation of autophagy markers to the vacuole via the autophagic pathway.
Child terms with annotated genes: autophagy: increased (hydrogen peroxide) (1)
